protein kinase activity
Arabidopsis thaliana, Gene Ontology annotations

Catalysis of the phosphorylation of an amino acid residue in a protein, usually according to the reaction: a protein + ATP = a phosphoprotein + ADP.

Identifier: GO:0004672
Parent terms: is a kinase activity; is a phosphotransferase activity, alcohol group as acceptor; is a catalytic activity, acting on a protein
Child terms with annotated genes: protein histidine kinase activity (17); protein serine/threonine kinase activity (941); protein serine/threonine/tyrosine kinase activity (64); protein tyrosine kinase activity (61); histidine phosphotransfer kinase activity (10); transmembrane receptor protein kinase activity (92); histone kinase activity (9); cyclin-dependent protein kinase activity (19); protein serine kinase activity (681)
Aspect: molecular function
Evidence codes: IBA biological aspect of ancestor; IDA direct assay; IEA electronic annotation; IMP mutant phenotype; ISS sequence or structural similarity; TAS traceable author statement

Genes annotated directly (134):
- AT1G07650 (Leucine-rich repeat transmembrane protein kinase): enables, IDA PMID:32308664; IEA
- AT3G24190 (Protein kinase superfamily protein): enables, IDA PMID:35202657; IBA
- PGK1 (phosphoglycerate kinase 1): enables, IDA PMID:28951489; IEA
- AT4G32250 (Protein kinase superfamily protein): enables, IDA PMID:28283569; IEA
- MPK3 (mitogen-activated protein kinase 3): enables, TAS PMID:12434021; IMP PMID:21276203; IDA PMID:22631074; IEA
- UCN (Protein kinase superfamily protein): enables, IDA PMID:22927420; IEA
- WNK4 (with no lysine (K) kinase 4): enables, TAS PMID:12506983; IEA
- PR5K (PR5-like receptor kinase): enables, IDA PMID:8637920; IEA; IBA
- AT5G10020 (Leucine-rich receptor-like protein kinase family protein): enables, IDA PMID:23820729; IBA
- HT1 (Protein kinase superfamily protein): enables, IDA PMID:25599916; IMP PMID:27694184; IEA; IBA
- D6PKL1 (D6 protein kinase like 1): enables, TAS PMID:23709629; IEA
- AT1G56190 (Phosphoglycerate kinase family protein): enables, IDA PMID:28951489; IEA
- AT2G25760 (Protein kinase family protein): enables, IDA PMID:29505832; IEA
- KEG (protein kinases;ubiquitin-protein ligase): enables, IDA PMID:17194765
- BIN2 (Protein kinase superfamily protein): enables, TAS PMID:11820813; IEA
- SOS2 (Protein kinase superfamily protein): enables, IDA PMID:10725382; IEA
- BSK1 (BR-signaling kinase 1): enables, IDA PMID:23532072; IEA; IBA
- AT1G67890 (PAS domain-containing protein tyrosine kinase family protein): enables, IDA PMID:25324504; IEA
- AT4G18950 (Integrin-linked protein kinase family): enables, IMP PMID:28358053; IEA
- CRK2 (cysteine-rich RLK (RECEPTOR-like protein kinase) 2): enables, IDA PMID:31118265; IEA
- OST1 (Protein kinase superfamily protein): enables, IDA PMID:12468729; TAS PMID:12514244; IEA
- S6K2 (serine/threonine protein kinase 2): enables, IEA; ISS PMID:7912697
- AT2G20635 (protein kinase and Mad3-BUB1-I domain-containing protein): enables, IEA; ISS; IBA
- WNK6 (with no lysine (K) kinase 6): enables, TAS PMID:12506983; IEA
- THE1 (protein kinase family protein): enables, IDA PMID:17540573; IEA; IBA
- HAE (Leucine-rich receptor-like protein kinase family protein): enables, IDA PMID:18552232; IEA
- CRK7 (cysteine-rich RLK (RECEPTOR-like protein kinase) 7): enables, IDA PMID:24530916; IEA
- AT3G07070 (Protein kinase superfamily protein): enables, IDA PMID:38689493; IEA; IBA
- HERK1 (hercules receptor kinase 1): enables, IDA PMID:19383785; IEA; IBA
- AGC2-1 (AGC (cAMP-dependent, cGMP-dependent and protein kinase C) kinase family protein): enables, IDA PMID:21276203; IMP PMID:21276203; IEA
- SRPK4 (ser/arg-rich protein kinase 4): enables, IDA PMID:16807317; IDA PMID:18433157; IEA
- AT5G18610 (Protein kinase superfamily protein): enables, IDA (has input MAPKKK5) PMID:27679653; IEA; IBA
- MAPKKK16 (mitogen-activated protein kinase kinase kinase 16): enables, IDA PMID:28292003; IEA; IBA
- RK1 (receptor kinase 1): enables, IDA PMID:18552232; IEA
- AT5G61350 (Protein kinase superfamily protein): enables, IDA PMID:24769480; IEA; IBA
- MEE62 (Leucine-rich repeat protein kinase family protein): enables, IDA PMID:14720124; IEA; IBA
- AT4G28650 (Leucine-rich repeat transmembrane protein kinase family protein): enables, IDA PMID:26863186; IEA; IBA
- MKK3 (mitogen-activated protein kinase kinase 3): enables, IDA PMID:32265268; IEA
- CPK1 (calcium dependent protein kinase 1): enables, IDA PMID:32111670; IEA
- CRY1 (cryptochrome 1): enables, IDA PMID:12846824
- PBS1 (Protein kinase superfamily protein): enables, IDA PMID:22331412; TAS PMID:22331412; IEA; IBA
- RLK4 (receptor-like protein kinase 4): enables, IEA; ISS PMID:8220453
- SNRK2.1 (SNF1-related protein kinase 2.1): enables, TAS PMID:8393717; IEA
- CDC2 (cell division control 2): enables, IDA PMID:16920782; IEA
- CCR1: enables, IDA PMID:15549374; IEA; IBA
- CST (Protein kinase superfamily protein): enables, IDA PMID:21628627; IEA
- CIPK15 (CBL-interacting protein kinase 15): enables, TAS PMID:12194854; IEA; ISS PMID:12194854
- CRK11 (cysteine-rich RLK (RECEPTOR-like protein kinase) 11): enables, IEA; ISS PMID:10377997
- RP1: enables, IDA PMID:17996018; IBA
- EMB1290 (cysteine-rich receptor-like protein kinase 17): enables, IDA PMID:18552232; IEA
- LRR XI-23 (Leucine-rich receptor-like protein kinase family protein): enables, IDA PMID:18552232; IEA
- WNK7 (Protein kinase superfamily protein): enables, TAS PMID:12506983; IEA
- MAPKKK18 (mitogen-activated protein kinase kinase kinase 18): enables, IDA PMID:25680457; IEA; IBA
- ACDO1 (Protein kinase superfamily protein): enables, IDA PMID:24267661; IBA
- MAPKKK13 (mitogen-activated protein kinase kinase kinase 13): enables, IDA PMID:32265268; IEA; IBA
- FC2: enables, IDA PMID:10593939; IEA
- AT2G43850 (Integrin-linked protein kinase family): enables, IMP PMID:27208244; IEA
- CPK23 (calcium-dependent protein kinase 23): enables, IDA PMID:20385816; IEA
- BAK1 (BRI1-associated receptor kinase): enables, IDA PMID:21680842; IEA
- MPK2 (mitogen-activated protein kinase homolog 2): enables, IDA PMID:32265268; IDA PMID:8130795; IEA
- CPK4 (calcium-dependent protein kinase 4): enables, IDA PMID:17921317; IEA
- WNK1 (with no lysine (K) kinase 1): enables, IDA PMID:12091722; IEA
- CIPK3 (CBL-interacting protein kinase 3): enables, TAS PMID:12566581; IEA
- CERK1 (chitin elicitor receptor kinase 1): enables, IMP (has input AT5G18610) PMID:24750441; IEA
- STN7 (Serine/Threonine kinase domain protein): enables, IDA PMID:15729347; IEA
- WNK2 (with no lysine (K) kinase 2): enables, TAS PMID:12506983; IEA
- PHYA (phytochrome A): enables, IDA PMID:19208901
- CYCH;1 (cyclin H;1): enables, IDA PMID:16856985
- KIPK (KCBP-interacting protein kinase): enables, IDA PMID:10788494; IEA
- NIK1 (NSP-interacting kinase 1): enables, IMP (has input SAC52) PMID:19112492; IEA
- SNRK2.2 (SNF1-related protein kinase 2.2): enables, IDA PMID:17307925; IEA
- PID (Protein kinase superfamily protein): enables, IDA PMID:16601102; IEA
- SD1-29 (S-domain-1 29): enables, IDA PMID:18552232; IDA PMID:25729922; IEA
- CPK24 (calcium-dependent protein kinase 24): enables, IDA PMID:23449501; IEA
- CCR2: enables, IDA PMID:15549374; IEA; IBA
- D6PKL2 (D6 protein kinase like 2): enables, TAS PMID:23709629; IEA
- PERK4 (roline-rich extensin-like receptor kinase 4): enables, IDA PMID:19566594; IEA
- KIN11 (SNF1 kinase homolog 11): enables, IDA PMID:10220464; IEA
- RP2 (PPDK regulatory protein 2): enables, IDA PMID:17996018; IBA
- PSKR1 (phytosulfokin receptor 1): enables, IDA PMID:24495073; IEA
- SD2-5 (S-domain-2 5): enables, IDA PMID:18552232; IEA; IBA
- WNK3 (with no lysine (K) kinase 3): enables, TAS PMID:12506983; IEA
- PERK1 (proline extensin-like receptor kinase 1): enables, IEA; ISS PMID:12374299
- AT1G11330 (S-locus lectin protein kinase family protein): enables, IDA PMID:30659683; IEA
- D6PK (D6 protein kinase): enables, IDA PMID:19168677; IEA
- PGK (phosphoglycerate kinase): enables, IDA PMID:28951489
- WEE1 (WEE1-like kinase): enables, IDA PMID:16856985; IEA
- GRIK2 (geminivirus rep interacting kinase 2): enables, IDA PMID:20164192; IEA
- TOR (target of rapamycin): enables, IDA PMID:21216945; IEA
- CPK30 (calcium-dependent protein kinase 30): enables, TAS PMID:8943201; IEA
- CPK21 (calcium-dependent protein kinase 21): enables, IDA PMID:20385816; IEA
- SNRK2.4 (Protein kinase superfamily protein): enables, IDA PMID:22738204; IEA
- CPK34 (calcium-dependent protein kinase 34): enables, IDA PMID:22645532; IEA
- CDPK6 (calcium-dependent protein kinase 6): enables, IDA PMID:20497378; IEA
- PK1 (protein-serine kinase 1): enables, IEA; ISS PMID:7912697
- AT3G03940 (Protein kinase family protein): enables, IDA PMID:29255112; IEA
- ATPK7 (Protein kinase superfamily protein): enables, TAS PMID:23709629; IDA PMID:30150313; IEA
- AT1G79620 (Leucine-rich repeat protein kinase family protein): enables, IDA PMID:29678858; IEA
- CDKD1;3 (cyclin-dependent kinase D1;3): enables, TAS PMID:16024551; IEA
- AT1G79600 (Protein kinase superfamily protein): enables, IDA PMID:23632854; IBA
- MPK6 (MAP kinase 6): enables, IMP PMID:21276203; IDA PMID:22631074; IEA
- AT5G18190 (Protein kinase family protein): enables, IDA PMID:29255112; IEA
- PDK1 (3'-phosphoinositide-dependent protein kinase 1): enables, IDA PMID:15358101; IDA PMID:16377759; IEA
- AT5G25440 (Protein kinase superfamily protein): enables, IDA PMID:30947022; IEA
- SNRK2.3 (sucrose nonfermenting 1(SNF1)-related protein kinase 2.3): enables, TAS PMID:10634783; IDA PMID:17307925; IEA
- CDG1 (Protein kinase superfamily protein): enables, IDA PMID:21855796; IEA; IBA
- CCR4 (CRINKLY4 related 4): enables, IDA PMID:15549374; IEA; IBA
- CDPK2 (calcium-dependent protein kinase 2): enables, IDA PMID:23449501; IEA
- SNRK2.10 (SNF1-related protein kinase 2.10): enables, IDA PMID:22738204; IEA
- PHOT1 (phototropin 1): enables, IDA PMID:22781128; IEA
- NEK6 (serine/threonine-protein kinase NEK5): enables, IDA PMID:21605211; IEA
- SD1-13 (S-domain-1 13): enables, IDA PMID:18552232; IEA
- MAPKKK20 (mitogen-activated protein kinase kinase kinase 20): enables, IDA PMID:27913741; IEA; IBA
- CAK4 (CDK-activating kinase 4): enables, IDA PMID:28188267; IEA
- MPK1 (mitogen-activated protein kinase 1): enables, IDA PMID:32265268; IEA
- STN8 (Protein kinase superfamily protein): enables, IMP PMID:15729347; IMP PMID:16040609; IMP PMID:16237446; IEA
- WNK9 (Protein kinase superfamily protein): enables, TAS PMID:12506983; IEA
- RPK1 (receptor-like protein kinase 1): enables, IDA PMID:20089852; IEA
- RK2 (receptor kinase 2): enables, IDA PMID:18552232; IEA
- CRK6 (cysteine-rich RLK (RECEPTOR-like protein kinase) 6): enables, IDA PMID:24530916; IEA
- WNK5 (with no lysine (K) kinase 5): enables, TAS PMID:12506983; IEA
- CPK16 (calcium-dependent protein kinase 16): enables, IDA PMID:22645532; IEA
- CDPK1 (calcium-dependent protein kinase 1): enables, TAS PMID:8943201; IEA
- CIPK8 (CBL-interacting protein kinase 8): enables, TAS PMID:12029080; IEA
- AT5G49470 (PAS domain-containing protein tyrosine kinase family protein): enables, IDA PMID:25324504; IEA
- FER (Malectin/receptor-like protein kinase family protein): enables, IDA PMID:17673660; IEA; IBA
- SK 11 (shaggy-related kinase 11): enables, IDA PMID:22885737; IEA
- BIR1 (BAK1-interacting receptor-like kinase 1): enables, IDA PMID:19616764; IEA
- GHR1 (Leucine-rich receptor-like protein kinase family protein): enables, IDA PMID:22730405; IEA; IBA
- BRI1 (Leucine-rich receptor-like protein kinase family protein): enables, IDA PMID:16857903; IEA
- KIN10 (SNF1 kinase homolog 10): enables, IDA PMID:10220464; IEA
- SIP4 (SOS3-interacting protein 4): enables, IDA PMID:17483306; IEA
- MPK4 (MAP kinase 4): enables, IDA PMID:22631074; IDA (has input MAPKKK9) PMID:22643122; IEA
- WNK8 (with no lysine (K) kinase 8): enables, TAS PMID:12506983; IDA PMID:16427632; IEA

Genes annotated directly: enables, IEA (672):
AT4G20450, AT2G44830, AT5G55560, TMKL1, AT5G22840, AT1G51620, AT1G07560, UCNL, AT1G67580, AT5G48940, AT3G47090, AT1G19390, AT5G24100, AT5G60320, AT1G74490, AT4G25160, AT5G61560, AT2G43230, PERK14, CRK22, CAK1AT, AT4G25390, AT5G16590, AT1G49100, AT3G53590,
AT1G45160, AT3G45920, AT4G31230, CPK20, AT3G22750, ATMRK1, ckl3, AT5G06740, AT2G26730, AT2G17530, CRK36, AT4G31110, FLS2, ckl4, CLV1, AT1G34300, AT3G45390, cdc2cAt, HSL2, ER, CIPK20, AT1G61500, WAG2, AT3G06620, ADK1,
AT2G18890, XIP1, AT2G23950, IRE1-1, AT5G59260, AT1G73660, SARK, AT1G03740, AT4G29450, SNRK2-8, RHS16, SERK1, MHK, AUR2, AT5G03640, AT5G48740, PPCK2, AT5G61550, AT1G72460, AT2G41970, AT1G11340, STY46, AT2G40120, AT3G25490, CRK25,
AT1G51890, AT5G18500, AT4G23740, ARSK1, CPK9, AT1G74360, ATSIK, MKK4, FEI1, CRK23, SOBIR1, PTI1-4, AT3G01085, AT5G65500, NAK, AT5G59660, YAK1, CRK27, WAKL6, AT4G39270, CIPK12, SnRK1.3, AT3G28690, AT2G19410, AT2G07180,
PDK, AT1G16260, AT1G30640, AT1G26970, MPK11, CRK41, AT2G31010, AT2G29000, RKF2, PERK2, WAK1, PID2, NIK3, AT3G57760, CRCK2, AT5G59680, GSO2, AT1G17230, AT2G41820, APK1A, CIPK25, CIPK7, AT5G07150, CRK30, AT2G19400,
AT5G59670, AT2G43690, AT5G57565, AT5G09890, SK42, CDKB1;2, CRK4, IRE1A, AT1G76360, AT3G59830, CPK26, AT1G61480, NEK1, CRK12, WAKL4, PERK12, CRK40, AT5G41680, AT1G70740, AT1G73450, VPS15, AT4G29990, CDKE;1, AT1G61460, AT4G36180,
AT2G30740, ckl12, AT5G53320, AT1G51850, AT2G30730, AT2G43700, AT2G23450, ERL1, FU, CRK18, PPCK1, AT5G11400, EIN4, AT3G45420, AT3G57770, IMK2, LYK3, AT1G52540, WAKL3, AT1G03920, AT1G48210, MEKK3, AT3G59750, AT3G56050, AT4G16970,
SIP1, CPK13, RKL1, MEE39, AT1G61390, AT3G23310, CKL2, GSO1, AT5G24080, AT2G46850, SIP3, HK5, LECRKA4.2, ATSK12, AT3G17410, BRL2, CIPK26, AT5G22050, AT1G61550, AT4G29050, AT1G49180, AT2G07020, AT4G08850, AT5G58540, AT5G55830,
CPK6, CPK2, NIK2, AT4G02420, CRK14, HSL1, AT1G51830, AT5G03140, AT3G24240, AT5G03320, AT1G53050, AT1G49580, AT3G57700, AT3G53640, AT2G36350, PERK7, AT5G26150, ETR2, WAKL1, PK1B, PRK4, AT1G61430, PEPR2, CDPK9, AT5G51770,
PEPKR2, LECRKA4.3, SK32, BRL1, PHOT2, AT1G51910, CDKD1;1, AT5G01950, CKA1, AT3G56760, AT5G43020, CTR1, AT1G16760, AT1G48490, GRIK1, AT4G11845, AUR3, CRK8, AT3G20200, PERK15, AT1G61610, ckl8, AGC1.5, AT4G01330, AT3G23750,
CPK15, RK3, CKA3, AT3G55550, BRL3, PEPR1, AT4G27300, ckl7, AT1G11410, AT5G41730, MPK10, AT1G80870, GPK1, AT5G45430, AT3G59730, AT5G65240, AT5G57035, CPK14, AT1G25390, AT4G34500, AT1G06840, CPK7, WAK4, AT3G62220, AT1G34110,
AT4G10010, AT1G61590, AT2G30940, AT3G59740, AT2G31800, MKK6, CRK, PERK11, AT5G21222, AT4G02010, AT5G42120, AT5G39390, AT1G18390, AT5G62710, CPK22, GSK1, LYK2, PRK3, AT3G45410, AT2G28960, ckl10, MKK7, CPK19, AT5G11850, RKF1,
AT5G37790, AT1G11300, CRK34, AT5G49760, AT2G19210, AT5G63710, RHS6, AT1G33770, CRK13, AT3G46340, AT5G63370, CIPK4, AT1G67510, AT1G21590, AT2G42960, AT5G20050, AT5G60280, AT1G04210, AT1G78940, AT3G57830, AT1G73460, MKK10, AT3G21340, AT3G44850, CIPK9,
AUR1, PSKR2, AT5G25930, BAM2, AT1G61420, AT1G74330, AT1G16670, AT5G65600, AT3G47570, AT5G18525, AT5G35380, AT5G58300, MPK12, AT5G60270, AT3G61160, AT1G29740, AT2G33170, AT4G20790, SERK4, AT2G28940, SNRK2.7, PBL1, STY17, CIPK16, AGC1.7,
CIPK18, AT1G61400, SKdZeta, MPK7, VIK, AT1G61440, SNRK2.9, RUL1, AT5G49780, AT5G10290, CDKC2, AT1G69910, SERK2, PPK1, AT1G62950, AT4G28350, AT4G33080, CRK10, CPK18, Nek7, MAPKKK6, AT4G31100, AT3G05050, AT5G63930, AT5G60310,
AT1G56720, AT2G16250, AT1G11280, MPK5, AT5G12000, AT2G14510, CRK33, AT2G24130, AT5G51270, AT3G19100, CIPK13, AT3G46400, CRK39, PEPKR1, AT3G44610, AT5G58950, AT1G11303, ARCK1, AT3G59110, AT1G07550, AT4G19110, MPK14, AT5G01890, AT2G37050, AT1G69730,
CDKB1;1, AT3G45430, AT1G12460, AT2G25220, CRK1, AT5G56040, AT1G72180, WAK5, PSY1R, AT4G02630, AT2G29250, TMK1, AT2G20470, AT3G21450, AT3G26700, CDKB2;2, AT1G17540, AT1G35710, AT5G45840, CPK28, AT2G32850, PERK5, AT2G45590, At3g63330, AT1G01540,
AT5G61570, WAG1, CRK5, BAM3, Kin3, WAKL2, AT2G42290, CPK25, RBK1, WNK10, HLECRK, AT3G46760, AT5G40030, CRK31, PRK5, WAK2, CRK20, AT2G19230, AT5G18910, AT2G04300, AT2G14440, APK2A, CKA2, AT2G41890, CRK21,
AT3G01300, CRK42, WAK3, AT2G23070, CKL6, AT5G38210, CIPK21, CRK16, MKK5, CIPK22, BIK1, CRK19, AT5G66790, AT5G14210, AT5G57670, AT1G51870, RFO1, RLK, AT1G06700, AME3, AT2G40860, AT3G01490, PERK3, IRE, IBS1,
AT1G61490, CRK26, MAPKKK7, APK2B, NEK3, AT5G16900, PERK13, NEK2, AT3G56370, AT4G14780, MKK9, AT5G41180, AT4G00960, AT3G08680, AT1G68400, AT4G02410, AT4G24480, CPK33, LYK4, MAPKKK21, WAKL5, ckl5, AT1G54610, AT3G45440, SNC4,
LECRKA4.1, CIPK5, AT3G61960, AT3G09010, AT4G17660, CIPK19, MEKK1, AT5G10530, RPK2, AT2G37840, NEK4, AT1G57700, AT2G45910, AT5G58520, BAM1, AT5G15080, CIPK23, AT3G13670, AT3G57740, SK41, AT2G19130, AT5G44290, AT5G24430, AT1G69990, AT5G63410,
AT3G08870, FEI2, AT2G28970, AT4G08800, CRCK1, CES101, NEK5, ETR1, GCN2, AT1G09600, AT1G09440, CRK15, AT3G49370, AT5G35580, AT3G06640, AT5G50000, AT1G17910, AT1G13350, AT1G66880, AT3G46370, TSL, CRK24, AT4G22940, AT5G59270, SR1,
AT3G25840, AT3G47110, CDPK19, RSH3, SERK5, HK1, CKL13, AT4G13000, AT1G56120, AT1G34420, ATMPK13, AT1G05700, CRK29, AT1G61360, AT4G11900, AT5G59650, AT1G72540, AT2G40270, CPK32, AT3G59350, MRH1, AT3G53840, AT1G64300, CRK3, AT1G21245,
IOS1, IKU2, AT5G02070, EMS1, RBK2, CPK27, AT1G18160, AT3G47580, AT3G09830, AT5G49770, AT5G35960, AT1G67720, AT4G14350, AT5G01020, CIPK1, AT5G47070, CRK28, RIPK, AT1G67520, SNRK2.5, AT1G51810, AT1G51860, AT2G29220, AP4.3A, CDKB2;1,
AT2G01210, AT1G48220, AT3G58640, PK3, AT4G27290, AT5G56790, AT2G42640, AT1G69790, CIPK17, AT1G71530, AT3G17850, AT3G49060, AT1G66830, AT3G52530, AT3G17750, CIPK2, AT5G06940, AT3G46420, CKI1, AT2G36570, MKK2, AT3G10540, B120, AT1G51820, CRK38,
AT4G29654, AT3G02880, AT4G03230, AT1G63430, AT1G51805, AT3G53380, AT2G01820, AT1G24650, AT2G28990, CPK17, CPK29, CPK5, AT5G65530, AT4G28670, AT1G61370, PERK6, FC1, AT3G45330, CRK37, AT3G53810, AT5G56460, MEK1, WAKL10, MRLK, AT4G04960,
AT1G51790, ERL2, EFR, PRK6, AT2G24370, AT1G72760, AT4G21366, FRK1, CRK32, STY8, AT4G35500, AT1G15530, AT3G53930, AT1G70130, LecRK-I.9, CDKC;1, SK13, RLK902, CK1, AT4G26540, AT1G70450, AT1G70110

Genes annotated directly: enables, IEA; IBA (162):
ALE2, ANX1, ANX2, ASG5, AT1G01450, AT1G04700, AT1G07870, AT1G08590, AT1G11050, AT1G14390, AT1G16270, AT1G24030, AT1G27190, AT1G28390, AT1G29720, AT1G29730, AT1G33260, AT1G36005, AT1G49730, AT1G52310, AT1G53420, AT1G53430, AT1G53440, AT1G54820, AT1G55200,
AT1G56130, AT1G56140, AT1G56145, AT1G61860, AT1G66460, AT1G66910, AT1G66920, AT1G66930, AT1G67000, AT1G70250, AT1G76370, AT1G77280, AT1G78530, AT1G79570, AT1G80640, AT2G02780, AT2G05060, AT2G16750, AT2G17170, AT2G21480, AT2G23200, AT2G24360, AT2G27060, AT2G28590, AT2G34290,
AT2G35050, AT2G39360, AT2G40560, AT2G40580, AT2G41910, AT2G41920, AT2G41930, AT2G42550, AT2G45340, AT3G02810, AT3G06630, AT3G13690, AT3G14840, AT3G15890, AT3G19300, AT3G20530, AT3G24715, AT3G24790, AT3G45790, AT3G46140, AT3G46160, AT3G46355, AT3G46410, AT3G46920, AT3G46930,
AT3G50720, AT3G50730, AT3G51270, AT3G51990, AT3G58690, AT3G58760, AT4G10390, AT4G13190, AT4G18250, AT4G22730, AT4G23050, AT4G31170, AT4G32000, AT4G35030, AT4G39110, AT5G01850, AT5G07140, AT5G11020, AT5G12090, AT5G16500, AT5G23170, AT5G24010, AT5G27510, AT5G27790, AT5G35370,
AT5G37450, AT5G38240, AT5G38250, AT5G38260, AT5G38990, AT5G39000, AT5G39020, AT5G39030, AT5G40540, AT5G42440, AT5G45780, AT5G50180, AT5G51560, AT5G56890, AT5G57610, AT5G58150, AT5G59700, AT5G60090, AT5G63940, AT5G66710, ATN1, BSK10, BSK11, BSK2, BSK3,
BSK4, BSK5, BSK6, BSK7, BSK8, BSK9, CCR3, CDL1, CR4, CRCK3, CRLK1, CRLK2, EDR1, HERK2, MAPKKK14, MAPKKK15, MAPKKK17, MAPKKK19, MOL1, NCRK, NP1, NP2, NP3, PERK10, PERK8,
PERK9, PXY, RKF3, RLK1, SRF1, SRF2, SRF3, SRF4, SRF6, SRF7, SRF8, SSP

Genes annotated directly: enables, IBA (17):
AT5G60080, AT2G40500, AT5G05510, AT2G24230, AT3G45670, AT5G46080, AT2G18530, RLP56, AT1G71810, SRF5, ATATH8, RLP21, AT3G07700, ATH13, BUBR1, SUB, AT5G24970

Shown not to apply (5):
- AT3G28450 (Leucine-rich repeat protein kinase family protein): enables, IDA PMID:24556575
- AT3G57750 (Protein kinase superfamily protein): enables, IDA PMID:24170858
- AT3G57710 (Protein kinase superfamily protein): enables, IDA PMID:24068949
- CRN (Protein kinase superfamily protein): enables, IDA PMID:21398569
- AT4G34220 (Leucine-rich repeat protein kinase family protein): enables, IDA PMID:27923613

Further genes annotated to more specific terms (107):
- AHP1 (histidine-containing phosphotransmitter 1)
- AHP2
- AHP3 (histidine-containing phosphotransmitter 3)
- AHP4 (HPT phosphotransmitter 4)
- AHP5 (histidine-containing phosphotransfer factor 5)
- ARR4 (response regulator 4)
- AT1G07460 (Concanavalin A-like lectin family protein)
- AT1G08120 (TP53-regulating kinase-like protein)
- AT1G10380 (Putative membrane lipoprotein)
- AT1G11440 (uncharacterized protein)
- AT1G17790 (DNA-binding bromodomain-containing protein)
- AT1G24485 (ER protein carbohydrate-binding protein)
- AT1G25320 (Leucine-rich repeat protein kinase family protein)
- AT1G25570 (Di-glucose binding protein with Leucine-rich repeat domain-containing protein)
- AT1G60630 (Leucine-rich repeat protein kinase family protein)
- AT1G61475 (ATP binding / protein kinase)
- AT1G66940 (kinase-like protein)
- AT1G67025 (wall-associated receptor kinase carboxy-terminal protein)
- AT1G68330 (membrane-associated kinase regulator)
- AT2G17160 (Interleukin-1 receptor-associated kinase 4 protein)
- AT2G20050 (protein phosphatase 2C and cyclic nucleotide-binding/kinase domain-containing protein)
- AT2G23300 (Leucine-rich repeat protein kinase family protein)
- AT2G24990 (Serine/threonine-protein kinase Rio1)
- AT2G25790 (Leucine-rich receptor-like protein kinase family protein)
- AT2G39110 (Protein kinase superfamily protein)
- AT3G03770 (Leucine-rich repeat protein kinase family protein)
- AT3G05990 (Leucine-rich repeat (LRR) family protein)
- AT3G11870 (Endoribonuclease/protein kinase IRE1-like protein)
- AT3G12000 (S-locus related protein SLR1, putative (S1))
- AT3G15220 (Protein kinase superfamily protein)
- AT3G17350 (wall-associated receptor kinase carboxy-terminal protein)
- AT3G19230 (Leucine-rich repeat (LRR) family protein)
- AT3G46240 (ER protein carbohydrate-binding protein)
- AT3G46260 (kinase-like protein)
- AT3G46270 (receptor protein kinase-like protein)
- AT3G46350 (LRR receptor-like Serine/Threonine-kinase)
- AT3G50230 (Leucine-rich repeat protein kinase family protein)
- AT3G55650 (Pyruvate kinase family protein)
- AT3G55810 (Pyruvate kinase family protein)
- AT3G57730 (Protein kinase superfamily protein)
- AT3G59510 (Leucine-rich repeat (LRR) family protein)
- AT4G00300 (receptor-like kinase)
- AT4G03260 (Outer arm dynein light chain 1 protein)
- AT4G04402 (two-component phosphorelay mediator)
- AT4G05150 (Octicosapeptide/Phox/Bem1p family protein)
- AT4G11373 (Serine/Threonine kinase catalytic domain protein)
- AT4G13160 (zein-binding protein (Protein of unknown function, DUF593))
- AT4G14480 (Protein kinase superfamily protein)
- AT4G31250 (Leucine-rich repeat protein kinase family protein)
- AT4G37250 (Leucine-rich repeat protein kinase family protein)
- AT5G11410 (Protein kinase superfamily protein)
- AT5G19710 (histidine containing phosphotransfer protein)
- AT5G26110 (Protein kinase superfamily protein)
- AT5G37350 (Serine/threonine-protein kinase Rio1)
- AT5G40600 (bromodomain testis-specific protein)
- AT5G67200 (Leucine-rich repeat protein kinase family protein)
- ATM (Serine/Threonine-kinase ATM-like protein)
- ATMAP4K ALPHA1 (Protein kinase superfamily protein)
- ATMPK8 (Protein kinase superfamily protein)
- ATR (Ataxia telangiectasia-mutated and RAD3-like protein)
- CDT1A (CDT1-like protein A)
- CDT1B (CDT1-like protein B)
- CKB1 (casein kinase II beta chain 1)
- CKB4 (casein kinase II beta subunit 4)
- CPK31 (calcium-dependent protein kinase 31)
- CSK (chloroplast sensor kinase)
- ERS1 (ethylene response sensor 1)
- ERS2 (ethylene response sensor 2)
- FYPP3 (flower-specific, phytochrome-associated protein phosphatase 3)
- GTE2 (global transcription factor group E2)
- GTE3 (global transcription factor group E3)
- GTE4 (global transcription factor group E4)
- GTE6 (general transcription factor group E6)
- GTE7 (global transcription factor group E7)
- Haspin (Protein kinase superfamily protein)
- HK2 (histidine kinase 2)
- HK3 (histidine kinase 3)
- IMB1 (Transcription factor GTE6)
- MAP3KA (mitogen-activated protein kinase kinase kinase 3)
- MAPKKK5 (mitogen-activated protein kinase kinase kinase 5)
- MAPKKK9 (mitogen-activated protein kinase kinase kinase 9)
- MKK8 (MAP kinase kinase 8)
- MPK15 (MAP kinase 15)
- MPK16 (mitogen-activated protein kinase 16)
- MPK17 (MAP kinase 17)
- MPK18 (mitogen-activated protein kinase 18)
- MPK19 (MAP kinase 19)
- MPK20 (MAP kinase 20)
- MPK9 (MAP kinase 9)
- NIP5;1 (NOD26-like intrinsic protein 5;1)
- ORG1 (OBP3-responsive protein 1)
- PGLP2 (2-phosphoglycolate phosphatase 2)
- PHYB (phytochrome B)
- PHYC (phytochrome C)
- PHYD (phytochrome D)
- PHYE (phytochrome E)
- PI4K GAMMA 4 (phosphoinositide 4-kinase gamma 4)
- PIRL3 (plant intracellular ras group-related LRR 3)
- PRK1 (Leucine-rich repeat protein kinase family protein)
- PRK2A (Leucine-rich repeat protein kinase family protein)
- PSEUDOSRKA (miscRNA)
- RLP4 (receptor like protein 4)
- SIK1 (Protein kinase superfamily protein)
- SNF4 (sucrose nonfermenting-like protein)
- WOL (CHASE domain containing histidine kinase protein)
- YDA (Protein kinase superfamily protein)
- ZIGA4 (ARF GAP-like zinc finger-containing protein ZIGA4)
